# TEF (TEF transcription factor, PAR bZIP family member)

Organism: Homo sapiens
Source: ChEA3 tissue library, upper GI
Content: genes co-expressed with the factor in samples of this tissue

Co-expressed genes (300):
STK40, CSRP1, PYGB, EHBP1L1, CNN1, HSPB8, FLNA, KIF1C, A4GALT, MAOB, PRUNE2, RPL15P20, GSN, SLC38A1, PLIN4, ILRUN, PTGS1, NFE2L1, FOXO6, CCDC69, TLN1, TAF6L, RAPGEF1, AC009336.19, FYCO1,
LAMB2, SKI, SORBS1, DUSP3, AHNAK, AOC3, CPXM2, FKBP8, NIBAN1, CBX7, PBXIP1, MFN2, HLF, SYNPO2, ABCC1, RASD2, NACC2, PPP1R12B, ASS1P7, GUCD1, TNS1, FBXO32, CAVIN1, CTD-2384B9.1, NCS1,
SHISAL1, MYH11, ZC3H7B, FLNC, IGLV5-52, SVIL, EEF2, ITGA7, KCNQ4, RPL23AP44, CCDC71, SORT1, JPH2, CORO1C, HMGB1P12, HSPG2, TOM1L2, PKD1, CTD-2010I16.1, MYO1C, RPL7L1P3, MAOA, FBXW5, ATP5MGP2, TACC1,
MTND4P34, PLEKHF1, RP11-433P17.1, MYZAP, KNCN, HMGN4, CHRDL1, DAAM2, ATP2B4, ACTN1, RP11-958N24.1, PALLD, RP1-290I10.2, CACNA1H, KCNMA1, ASB2, LRP10, ATL3, DHX58, MIPEPP1, DAGLA, AHNAK2, CTD-2616J11.11, AC013264.1, CENPB,
FLOT2, RP11-514P8.6, SERINC3, TMEM252, KRTAP9-8, LPP, ACTN4, RP1-130H16.18, PIP5K1C, VPS13D, RTN4RL1, APP, C7, PLXNB1, SAMHD1, DLST, NRP2, DYNC1H1, PRELP, COL8A2, LAMC1, ZBTB4, MYOC, LTBP1, SPTAN1,
GPD1L, TAGLN, SPEG, OR12D3, IRAG1, CNTNAP3P2, GPX3, PGM5, TENT5B, ADCY5, UBR4, HUWE1, ESYT2, HSPB7, UPF1, NTN1, SCARA3, ALDH1B1, ZHX3, SRF, CTD-2311A18.1, RASSF3, LRP1, HIPK3, HMCN1,
NDST1, PTPN11, AQP1, MAMDC2, GABRA5, KRT18P32, EVC, C2CD2, STON1, SBF1, TPM2, ANTXR2, CLIC4, ASB5, ZBTB47, TMEM129, ARHGEF11, RP11-47G11.2, ATP10A, NR1D1, LAMA5, MTSS2, TEAD1, MINK1, MTOR,
VCL, SPTBN4, ZNF106, RNF40, SENP3, DAB2IP, PRRC2A, RP11-778J16.2, ZBTB42, MAP4, FKBP5, PSEN2, ANXA11, COL4A2, ADH1B, SPOCK1, SMTN, CACNA1C, TGFBR2, SUN2, SFRP5, HTT, ATP8A2P2, CTBP1, DCTN1,
TCF20, CCDC134, RETREG3, HSFX1, SQOR, FAM199X, METTL18, TNXB, SOD3, GLUL, LSM14B, DLG5, MPRIP, RP11-173A6.2, PSKH1, IQGAP1, WDR1, RUSF1, TP53TG5, CSDE1, GCN1, SREBF2, AMOTL1, AMOTL2, CDC42BPB,
AC013461.1, TIMP3, AC037459.4, TMEM47, SMG5, PPP1CB, GAB4, RHOA, UBC, GBF1, MAN2B1, AP2B1, RP4-730K3.3, ARHGAP35, MAP3K6, TRAPPC10, ITGAV, CNOT1, TEKTIP1, CASQ2, TNRC18, CRIM1, RP11-562I5.2, BCL9L, ARHGEF17,
TAOK2, RC3H2, TMTC1, GTF2IP4, ALDOA, COL12A1, SLC39A14, MICALL1, BNIP2, ATP2A2, SPR, NPM1P37, DMPK, OGDH, KAT2B, KRT8P45, ARFGEF2, TSSK5P, IFRD2, AMBRA1, PPP1R12C, ADAMTSL2, CAP1, KBTBD4, ACTR3,
DAG1, RASL12, KLF9, HIVEP2, LCN6, INPP5A, ITGA5, INPPL1, MFSD6, EOGT, PARP14, TDRD7, CLPTM1, PLEKHO2, ANAPC2, KCTD10, PLCG1, STIM1, C3, RP11-545A16.3, ITPR1, MMP15, KITLG, CPNE7, SEPTIN9
